Gene list: PMC9538974-JCB 202111137 TableS3.xlsx-AD16 EX527 Up Genes GO BP-Unnamed 33
Species: Homo sapiens
Database: Enrichr library Rummagene signatures
Study: PMC9538974
Set type: gene sets mined from supplementary tables of open-access papers
Resource: https://rummagene.com/

Labelled up (16):
- ABCA1 (ATP binding cassette subfamily A member 1)
- ABCA2 (ATP binding cassette subfamily A member 2)
- BMP6 (bone morphogenetic protein 6)
- CD9 (CD9 molecule)
- GNAO1 (G protein subunit alpha o1)
- GSK3B (glycogen synthase kinase 3 beta)
- HMGB2 (high mobility group box 2)
- MAP1B (microtubule associated protein 1B)
- MYO5A (myosin VA)
- NCOR1 (nuclear receptor corepressor 1)
- PDGFC (platelet derived growth factor C)
- PLCG1 (phospholipase C gamma 1)
- PPP1R9B (protein phosphatase 1 regulatory subunit 9B)
- PTPRK (protein tyrosine phosphatase receptor type K)
- SDCBP (syndecan binding protein)
- TSC2 (TSC complex subunit 2)
